# ATP:ADP antiporter activity

Organism: Saccharomyces cerevisiae S288C
Source: Gene Ontology annotations
Aspect: molecular function
Evidence codes: EXP inferred from experiment; IBA biological aspect of ancestor; IDA direct assay; IEA electronic annotation; IMP mutant phenotype; ISA sequence alignment

Catalysis of the reaction: ATP(out) + ADP(in) = ATP(in) + ADP(out).

Genes annotated directly (6):
- AAC3 (ADP/ATP carrier protein AAC3): enables, IEA; IBA; ISA PMID:2165073
- SAL1 (Ca(2+)-binding ATP:ADP antiporter SAL1): enables, IMP PMID:18485069
- ODC1 (mitochondrial 2-oxodicarboxylate carrier): enables, IEA
- PET9 (ADP/ATP carrier protein PET9): enables, IDA PMID:17056710; IDA PMID:17566106; IDA PMID:17572439; IDA PMID:24474793; 4 more
- AAC1 (ADP/ATP carrier protein AAC1): enables, IDA PMID:2167309; IEA; IBA
- ODC2 (mitochondrial 2-oxodicarboxylate carrier): enables, IEA

Identifier: GO:0005471
Synonyms: adenine nucleotide translocase; ADP/ATP carrier protein; ADP/ATP translocase; ATP/ADP exchange; ATP/ADP exchanger
Parent terms: is a ATP transmembrane transporter activity; is a ADP transmembrane transporter activity; is a antiporter activity
